Organism: Mus musculus
Source: Mouse Genome Informatics, Mammalian Phenotype annotations of single-gene genotypes

Genes whose perturbation gives this phenotype (3):
- Chtop (chromatin target of PRMT1): Chtop<tm1a(EUCOMM)Wtsi>/Chtop<tm1a(EUCOMM)Wtsi>
- H13 (histocompatibility 13): H13<tm1b(KOMP)Wtsi>/H13<tm1b(KOMP)Wtsi>
- Rpgrip1l (Rpgrip1-like): Rpgrip1l<tm1a(EUCOMM)Wtsi>/Rpgrip1l<tm1a(EUCOMM)Wtsi>

Further genes annotated to more specific terms (4):
- Morc2a (microrchidia 2A)
- Slc25a20 (solute carrier family 25 (mitochondrial carnitine/acylcarnitine translocase), member 20)
- Hhip (Hedgehog-interacting protein)
- Cfap53 (cilia and flagella associated protein 53)

Phenotype: abnormal pancreas topology
abnormal postion of the organ that secretes pancreatic juice into the duodenum and secretes glucagon and insulin into the bloodstream
Identifier: MP:0013861
Parent terms: is a abnormal pancreas morphology
Child terms with annotated genes: ectopic pancreas (1); abnormal dorsal pancreas topology (3); abnormal ventral pancreas topology (1)
